Echovirus 30 (strain Bastianni): curated Gene Ontology annotations
Source: UniProt-GOA
Evidence codes: ISS sequence or structural similarity

host cell cytoplasm (cellular component, GO:0030430)
- Q9WN78 (Genome polyprotein): located in, ISS

host cell nucleus (cellular component, GO:0042025)
- Q9WN78: located in, ISS

positive stranded viral RNA replication (biological process, GO:0039690)
- Q9WN78: involved in, ISS

symbiont-mediated activation of host autophagy (biological process, GO:0039520)
- Q9WN78: involved in, ISS

symbiont-mediated suppression of host mRNA export from nucleus (biological process, GO:0039522)
- Q9WN78: involved in, ISS

symbiont-mediated suppression of host translation initiation (biological process, GO:0039606)
- Q9WN78: involved in, ISS

ribonucleoside triphosphate phosphatase activity (molecular function, GO:0017111)
- Q9WN78: enables, ISS
